# dogs

Organism: Homo sapiens
Source: Harmonizome dataset GeneRIF Biological Term Annotations
Set type: biological term
Association: gene-biological term associations from literature-supported statements describing functions of genes
Measurement: association by literature curation

Genes (17):
- ABCA4 (ATP binding cassette subfamily A member 4)
- BIRC5 (baculoviral IAP repeat containing 5)
- BRCA2 (BRCA2 DNA repair associated)
- CASP1 (caspase 1)
- CES1 (carboxylesterase 1)
- CES2 (carboxylesterase 2)
- DMD (dystrophin)
- FLG (filaggrin)
- FOLH1 (folate hydrolase 1)
- HCRTR1 (hypocretin receptor 1)
- HCRTR2 (hypocretin receptor 2)
- HGF (hepatocyte growth factor)
- OXTR (oxytocin receptor)
- PTGS2 (prostaglandin-endoperoxide synthase 2)
- RYR2 (ryanodine receptor 2)
- SRBD1 (S1 RNA binding domain 1)
- VEGFA (vascular endothelial growth factor A)
